Organism: Mus musculus
Source: Alliance of Genome Resources curated wild-type expression
Aspect: anatomical structure

Genes expressed here (40):
- Actc1 (actin, alpha, cardiac muscle 1): (TS28, RNA in situ)
- Aqp1 (aquaporin 1): (TS28, RNA in situ); (TS23, immunohistochemistry); 1 more
- Bcl6b (B cell CLL/lymphoma 6, member B): (TS23, RNA in situ)
- Depp1 (DEPP1 autophagy regulator): (TS26, RNA in situ)
- Edaradd (EDAR associated via death domain): (TS23, RNA in situ)
- Egr1 (early growth response 1): (TS23, RNA in situ)
- Emilin1 (elastin microfibril interfacer 1): (TS28, RNA in situ)
- Gprc5a (G protein-coupled receptor, family C, group 5, member A): (TS26, RNA in situ); (TS28, RNA in situ)
- Gsn (gelsolin): (TS28, RNA in situ)
- Heyl (hairy/enhancer-of-split related with YRPW motif-like): (TS23, RNA in situ)
- Hhex (hematopoietically expressed homeobox): (TS28, RNA in situ)
- Id3 (inhibitor of DNA binding 3): (TS23, RNA in situ)
- Itga7 (integrin alpha 7): (TS28, RNA in situ)
- Lix1l (Lix1-like): (TS23, RNA in situ)
- Lrp2 (low density lipoprotein receptor-related protein 2): (TS23, immunohistochemistry)
- Mmrn1 (multimerin 1): (TS23, RNA in situ)
- Myh11 (myosin, heavy polypeptide 11, smooth muscle): (TS23, RNA in situ)
- Niban1 (niban apoptosis regulator 1): (TS23, RNA in situ)
- Nkx3-1 (NK3 homeobox 1): (TS23, RNA in situ)
- Nr1h4 (nuclear receptor subfamily 1, group H, member 4): (TS23, RNA in situ)
- Pdgfra (platelet derived growth factor receptor, alpha polypeptide): (TS26, RNA in situ); (TS28, RNA in situ)
- Pecam1 (platelet/endothelial cell adhesion molecule 1): (TS28, RNA in situ) PMID:35037469; (TS28, RNA in situ); 1 more
- Plat (plasminogen activator, tissue): (TS28, RNA in situ)
- Podxl (podocalyxin-like): (TS26, RNA in situ)
- Prickle2 (prickle planar cell polarity protein 2): (TS23, RNA in situ)
- Rarb (retinoic acid receptor, beta): (TS28, RNA in situ); (TS26, RNA in situ)
- Reln (reelin): (TS23, RNA in situ)
- Rgs5 (regulator of G-protein signaling 5): (TS23, RNA in situ)
- S100a10 (S100 calcium binding protein A10 (calpactin)): (TS26, RNA in situ)
- Sema5a (sema domain, seven thrombospondin repeats (type 1 and type 1-like), transmembrane domain (TM) and short cytoplasmic domain, (semaphorin) 5A): (TS23, RNA in situ)
- Slc14a1 (solute carrier family 14 (urea transporter), member 1): (TS28, RNA in situ)
- Sox18 (SRY (sex determining region Y)-box 18): (TS23, RNA in situ)
- Sox7 (SRY (sex determining region Y)-box 7): (TS23, RNA in situ)
- Sparc (secreted acidic cysteine rich glycoprotein): (TS23, RNA in situ)
- Spi1 (Spi-1 proto-oncogene): (TS23, RNA in situ)
- Stard4 (StAR related lipid transfer domain containing 4): (TS23, RNA in situ)
- Tes (testin LIM domain protein): (TS23, RNA in situ)
- Tnnc1 (troponin C, cardiac/slow skeletal): (TS28, RNA in situ)
- Ugt1a6b (UDP glucuronosyltransferase 1 family, polypeptide A6B): (TS28, RNA in situ)
- Vim (vimentin): (TS26, RNA in situ); (TS28, RNA in situ)

Further genes annotated to more specific terms (19):
- Adh1 (alcohol dehydrogenase 1 (class I))
- Agtr2 (angiotensin II receptor, type 2)
- Angpt1 (angiopoietin 1)
- Angpt2 (angiopoietin 2)
- Cd34 (CD34 antigen)
- Cldn6 (claudin 6)
- Epas1 (endothelial PAS domain protein 1)
- Fblim1 (filamin binding LIM protein 1)
- Ldha (lactate dehydrogenase A)
- Ly6a (lymphocyte antigen 6 family member A)
- Mafb (MAF bZIP transcription factor B)
- Mgp (matrix Gla protein)
- Ncoa3 (nuclear receptor coactivator 3)
- Nfkb2 (nuclear factor of kappa light polypeptide gene enhancer in B cells 2, p49/p100)
- Rassf9 (Ras association (RalGDS/AF-6) domain family (N-terminal) member 9)
- Tead1 (TEA domain family member 1)
- Tek (TEK receptor tyrosine kinase)
- Thbd (thrombomodulin)
- Wnk4 (WNK lysine deficient protein kinase 4)

Structure: renal medullary vasculature
Identifier: EMAPA:28157
Parent terms: part of renal medulla
Child terms with annotated genes: renal medullary arterial system (16); renal medullary venous system (8); renal medullary capillary (30)
